Cornea
Mus musculus, miEAA, miRWalk Organs mature

microRNAs (4):
mmu-miR-126a-3p, mmu-miR-150-5p, mmu-miR-184-3p, mmu-miR-31-5p
